LOX-5 messenger RNA (ALOX5 mRNA)
Therapeutic Target Database, discontinued target

Gene: ALOX5
Synonyms: LOG5 (mRNA); 5-lipoxygenase (mRNA); 5-LO (mRNA)
Class: mRNA target
EC number: EC 1.13.11.34
Function: Catalyzes the first step in leukotriene biosynthesis, and thereby plays a role in inflammatory processes.

Drugs by highest clinical status
Discontinued in Phase 2: ZD-2138 (inhibitor); TEBUFELONE (inhibitor)
Terminated: BW A4C (inhibitor)
Investigative: ISIS 2177; 4-methoxy-N-(thiazol-2-yl)benzamide (inhibitor); ISAINDIGOTONE (inhibitor); N-(4-methylthiazol-2-yl)benzamide (inhibitor); 3-methoxy-N-(1,3,4-thiadiazol-2-yl)benzamide (inhibitor); N-(1,3,4-thiadiazol-2-yl)benzamide (inhibitor); N-(5-methylthiazol-2-yl)benzamide (inhibitor); 2-phenyl-N-(1,3,4-thiadiazol-2-yl)acetamide (inhibitor); L-689065 (inhibitor); Methyl 2-(Benzylamino)-1H-indole-3-carboxylate (inhibitor); N-(5-methylthiazol-2-yl)-2-phenylacetamide (inhibitor); 2-(4-methoxyphenyl)-N-(thiazol-2-yl)acetamide (inhibitor); L-746530 (inhibitor); N-(4-methylthiazol-2-yl)-2-phenylacetamide (inhibitor); 2-(benzyloxy)naphthalene (inhibitor); 2,4,5-Triarylimidazole analogue (inhibitor); 2-phenyl-N-(thiazol-2-yl)acetamide (inhibitor); 4-(dimethylamino)-N-(thiazol-2-yl)benzamide (inhibitor); 1-(4-methoxyphenyl)-3-(1,3,4-thiadiazol-2-yl)urea (inhibitor); ISIS 1831; 1-(4-methoxyphenyl)-3-(4-methylthiazol-2-yl)urea (inhibitor); ISIS 1820; ISIS 1822; L-702-539 (inhibitor); Methyl 2-(Diallylamino)-1H-indole-3-carboxylate (inhibitor); (N-(3-phenoxycinnamyl)-acetohydroxamic acid (inhibitor); 3,4,5-trimethoxy-N-(thiazol-2-yl)benzamide (inhibitor); ISIS 1827; PD-169316 (inhibitor); 1-(4-methoxyphenyl)-3-(5-methylthiazol-2-yl)urea (inhibitor); 2,4'-Diacetoxy-5,3'-di-(2-propenyl)-biphenyl (inhibitor); ISIS 1821; N-(thiazol-2-yl)benzamide (inhibitor); (-)-pinoresinol (inhibitor); (+)-3,3'-bisdemethyltanegool (inhibitor); JASPAQUINOL (inhibitor); N-hydroxy-N-[1-(4-isobutylphenyl)ethyl]urea (inhibitor); 3-methoxy-N-(4-methylthiazol-2-yl)benzamide (inhibitor); (-)-3,3'-bisdemethylpinoresinol (inhibitor); 4'-Methoxy-5,3'-dipropyl-biphenyl-2ol (inhibitor); 2,4'-Dimethoxy-5,3'-di-(2-propenyl)-biphenyl (inhibitor); METHYLHONOKIOL (inhibitor); HONOKIOL (inhibitor); PUUPEHEDIONE (inhibitor); PUUPEHENONE (inhibitor); Isojaspic acid (inhibitor); 5,3'-Dipropyl-biphenyl-2,4'-diol (inhibitor); KAEMPFEROL (inhibitor)
